# icosanoid transmembrane transporter activity

Organism: Mus musculus
Source: Gene Ontology annotations
Aspect: molecular function
Evidence codes: EXP inferred from experiment; IEA electronic annotation; ISO sequence orthology

Enables the transfer of icosanoids from one side of a membrane to the other.

Genes annotated directly (2):
- Slc27a1 (solute carrier family 27 (fatty acid transporter), member 1): enables, EXP PMID:7954810
- Abcc3 (ATP-binding cassette, sub-family C member 3): enables, IEA; ISO

Further genes annotated to more specific terms (11):
Abcc4, Slc22a1, Slc22a2, Slc22a6, Slc22a7, Slc22a8, Slco1b2, Slco2a1, Slco2b1, Slco3a1, Slco4a1

Identifier: GO:0071714
Synonyms: eicosanoid transmembrane transporter activity
Parent terms: is a lipid transmembrane transporter activity
Child terms with annotated genes: prostaglandin transmembrane transporter activity (11)
